Organism: Homo sapiens
Source: Harmonizome dataset GeneSigDB Published Gene Signatures
Set type: PubMedID
Association: gene-PubMedID associations by PubMedID of publication reporting gene signature
Measurement: association by data aggregation

Genes (51):
- GSTM3 (glutathione S-transferase mu 3)
- SCD (stearoyl-CoA desaturase)
- GAS6 (growth arrest specific 6)
- STAT1 (signal transducer and activator of transcription 1)
- SCD5 (stearoyl-CoA desaturase 5)
- PDK4 (pyruvate dehydrogenase kinase 4)
- LCN2 (lipocalin 2)
- PPARA (peroxisome proliferator activated receptor alpha)
- LGALS3 (galectin 3)
- JUN (Jun proto-oncogene, AP-1 transcription factor subunit)
- NFE2L2 (NFE2 like bZIP transcription factor 2)
- FABP4 (fatty acid binding protein 4)
- PLCG2 (phospholipase C gamma 2)
- SPP1 (secreted phosphoprotein 1)
- CDK4 (cyclin dependent kinase 4)
- GSS (glutathione synthetase)
- S100A11 (S100 calcium binding protein A11)
- CAV1 (caveolin 1)
- AXL (AXL receptor tyrosine kinase)
- PLCE1 (phospholipase C epsilon 1)
- SLPI (secretory leukocyte peptidase inhibitor)
- FOS (Fos proto-oncogene, AP-1 transcription factor subunit)
- CD36 (CD36 molecule (CD36 blood group))
- GSTA2 (glutathione S-transferase alpha 2)
- CD14 (CD14 molecule)
- PPARG (peroxisome proliferator activated receptor gamma)
- PCNA (proliferating cell nuclear antigen)
- RRAS2 (RAS related 2)
- NRAS (NRAS proto-oncogene, GTPase)
- CCNG2 (cyclin G2)
- GSTA4 (glutathione S-transferase alpha 4)
- ETS2 (ETS proto-oncogene 2, transcription factor)
- RRAS (RAS related)
- LPL (lipoprotein lipase)
- CDKN2C (cyclin dependent kinase inhibitor 2C)
- CHPT1 (choline phosphotransferase 1)
- PRKCD (protein kinase C delta)
- SAA1 (serum amyloid A1)
- PLD1 (phospholipase D1)
- CYBA (cytochrome b-245 alpha chain)
- CHKA (choline kinase alpha)
- FASN (fatty acid synthase)
- SOD3 (superoxide dismutase 3)
- CCNE1 (cyclin E1)
- LGALS1 (galectin 1)
- CCND1 (cyclin D1)
- PTGDS (prostaglandin D2 synthase)
- CAV2 (caveolin 2)
- ARF6 (ARF GTPase 6)
- SAA2 (serum amyloid A2)
- GPX4 (glutathione peroxidase 4)

Gene list: 16618719-Table2
Study: PMID:16618719
Link: http://genesigdb.org/genesigdb/signaturedetail.jsp?signatureId=16618719-Table2
